RAPGEF5 (Homo sapiens): relations recorded in MSigDB transcription factor motif sets

RAPGEF5 has its expression controlled by EN1; ESRRA; NF1; SF1; SRY; TCF3.